Elevated circulating tetradecanoylcarnitine concentration
Homo sapiens, Human Phenotype Ontology gene annotations

The concentration of tetradecanoylcarnitine in the blood circulation is above the upper limit of normal.

Identifier: HP:0033465
Synonyms: Elevated circulating C14 carnitine concentration; Elevated circulating myristoylcarnitine concentration; Elevated circulating O-tetradecanoylcarnitine concentration; Elevated tetradecanoylcarnitine concentration; Elevated tetradecanoylcarnitine level; Elevated tetradecanoylcarnitine level in blood
Parent terms: is a Elevated circulating long-chain acylcarnitine concentration
Child terms with annotated genes: Elevated circulating tetradecenoylcarnitine concentration (1)

Genes with this phenotype in their diseases (1):
- COX16 (cytochrome c oxidase assembly factor COX16): mitochondrial complex IV deficiency, nuclear type 22 (OMIM:619355, 1/2)

Further genes annotated to more specific terms (1):
- TANGO2 (transport and golgi organization 2 homolog)
